branching involved in blood vessel morphogenesis (GO:0001569)
Rattus norvegicus, miEAA, GO Annotations indirect mature

microRNAs (14):
- rno-miR-130a-3p
- rno-miR-203a-3p
- rno-miR-133a-5p
- rno-miR-29a-3p
- rno-miR-290
- rno-miR-30e-5p
- rno-miR-30c-5p
- rno-miR-150-5p
- rno-miR-382-5p
- rno-miR-30b-5p
- rno-miR-30a-5p
- rno-miR-200a-3p
- rno-miR-29b-3p
- rno-miR-208a-3p
